Signature: Ovarian_Baranova06_83genes_CancervsNormal
Species: Homo sapiens
Database: GeneSigDB
Description: Table 2. Genes differentially expressed in serous  Sertoli Leydig  and endometrioid ovarian tumors in comparison with normal ovarian tissue. Expression values for genes identified as significantly up- or downregulated in single comparison of serous tumors
Tissue: Ovarian
Study organism: Human
Platform: Custom cDNA Array
Source paper: PMID 17177833, Table21

Genes (74):
- ABHD6 (abhydrolase domain containing 6, acylglycerol lipase)
- ANAPC1 (anaphase promoting complex subunit 1)
- ANXA1 (annexin A1)
- ARFGEF1 (ARF guanine nucleotide exchange factor 1)
- CDH18 (cadherin 18)
- CDK16 (cyclin dependent kinase 16)
- CENPN (centromere protein N)
- CIAO1 (cytosolic iron-sulfur assembly component 1)
- CLCN3 (Cl-/H+ antiporter 3)
- COL1A2 (collagen type I alpha 2 chain)
- CRISP2 (cysteine rich secretory protein 2)
- CTBS (chitobiase)
- CTDP1 (CTD phosphatase 1)
- DPPA4 (developmental pluripotency associated 4)
- DSP (desmoplakin)
- EGR3 (early growth response 3)
- ELF3 (E74 like ETS transcription factor 3)
- FBLN5 (fibulin 5)
- FBXL17 (F-box and leucine rich repeat protein 17)
- FBXO3 (F-box protein 3)
- FGFRL1 (fibroblast growth factor receptor like 1)
- FLII (FLII actin remodeling protein)
- FRMD4A (FERM domain containing 4A)
- FSTL5 (follistatin like 5)
- GFI1 (growth factor independent 1 transcriptional repressor)
- GPC5 (glypican 5)
- GPD2 (glycerol-3-phosphate dehydrogenase 2)
- GPNMB (glycoprotein nmb)
- GULP1 (GULP PTB domain containing engulfment adaptor 1)
- H2AC6 (H2A clustered histone 6)
- KRT1 (keratin 1)
- KRT74 (keratin 74)
- KRT8 (keratin 8)
- LGALS13 (galectin 13)
- MAST2 (microtubule associated serine/threonine kinase 2)
- MET (MET proto-oncogene, receptor tyrosine kinase)
- MFAP4 (microfibril associated protein 4)
- NDUFA10 (NADH:ubiquinone oxidoreductase subunit A10)
- NFS1 (NFS1 cysteine desulfurase)
- OR51E2 (olfactory receptor family 51 subfamily E member 2)
- PDGFRA (platelet derived growth factor receptor alpha)
- PDK4 (pyruvate dehydrogenase kinase 4)
- PFKP (phosphofructokinase, platelet)
- PHB2 (prohibitin 2)
- PHYHIPL (phytanoyl-CoA 2-hydroxylase interacting protein like)
- PIPOX (pipecolic acid and sarcosine oxidase)
- PLXNB1 (plexin B1)
- POFUT2 (protein O-fucosyltransferase 2)
- PTGES2 (prostaglandin E synthase 2)
- PTPDC1 (protein tyrosine phosphatase domain containing 1)
- RABGAP1 (RAB GTPase activating protein 1)
- RABL2B (RAB, member of RAS oncogene family like 2B)
- RDH10 (retinol dehydrogenase 10)
- RND2 (Rho family GTPase 2)
- SBNO1 (strawberry notch homolog 1)
- SHC1 (SHC adaptor protein 1)
- SLAMF9 (SLAM family member 9)
- SLC2A2 (solute carrier family 2 member 2)
- SLC36A1 (solute carrier family 36 member 1)
- SMC2 (structural maintenance of chromosomes 2)
- SNRNP70 (small nuclear ribonucleoprotein U1 subunit 70)
- SPTAN1 (spectrin alpha, non-erythrocytic 1)
- STK16 (serine/threonine kinase 16)
- TES (testin LIM domain protein)
- TFAP2A (transcription factor AP-2 alpha)
- TMED5 (transmembrane p24 trafficking protein 5)
- TRIM27 (tripartite motif containing 27)
- TRMT2B (tRNA methyltransferase 2B)
- UBE2D3 (ubiquitin conjugating enzyme E2 D3)
- UBE3A (ubiquitin protein ligase E3A)
- VMP1 (vacuole membrane protein 1)
- WTIP (WT1 interacting protein)
- ZCCHC8 (zinc finger CCHC-type containing 8)
- ZMYM4 (zinc finger MYM-type containing 4)
